Organism: Caenorhabditis elegans
Source: Alliance of Genome Resources curated wild-type expression

Genes expressed here (1):
- sem-2 (Transcription factor sem-2): (Nematoda Life Stage, in situ reporter) PMID:21307099

Structure: M.vlpaaaa
post-embryonic cell of pedigree M.vlpaaaa
Identifier: WBbt:0007186
Parent terms: is a post-embryonic cell
